# dendrite membrane (GO:0032590)

Organism: Caenorhabditis elegans
Source: WormEnrichr library GO Cellular Component 2018
Set type: genes annotated to a Gene Ontology cellular component

Genes (9):
mps-1, egl-36, dex-1, dyf-7, shw-3, dat-1, shw-1, sax-7, dma-1
